Organism: Homo sapiens
Source: Alliance of Genome Resources disease annotations
Evidence codes: IEA electronic annotation

Associated genes (2):
- IFT88 (intraflagellar transport 88): implicated via orthology, IEA based on Ift88 (Mmu)
- PDGFRA (platelet derived growth factor receptor alpha): implicated via orthology, IEA based on Pdgfra (Mmu)

Disease: scimitar syndrome
A congenital heart disease that is characterized by partial or entire anomalous curved venous drainage of the right lung to the inferior vena cava, association with variable right lung and pulmonary artery hypoplasia, dextraposition of the heart and an anomalous systemic blood supply to the ipsilateral lung.
Identifier: DOID:4297
Synonyms: anomalous pulmonary venous return; APVR; congenital venolobar syndrome; Halasz syndrome; hypogenetic lung syndrome; mirror-image lung syndrome
Parent terms: is a congenital heart disease; is a vascular disease; is a syndrome; is a lung disease; is a Vascular Malformations; is a Respiratory System Abnormalities
